Organism: Homo sapiens
Source: Enrichr library DisGeNET
Set type: genes associated with a disease
Resource: https://www.disgenet.org

Genes (35):
- ADGRB3 (adhesion G protein-coupled receptor B3)
- AR (androgen receptor)
- BCL2 (BCL2 apoptosis regulator)
- BDNF (brain derived neurotrophic factor)
- CCND1 (cyclin D1)
- CD99 (CD99 molecule (Xg blood group))
- CDKN2A (cyclin dependent kinase inhibitor 2A)
- CDX2 (caudal type homeobox 2)
- CKAP4 (cytoskeleton associated protein 4)
- EGFR (epidermal growth factor receptor)
- ELK3 (ETS transcription factor ELK3)
- EPHB1 (EPH receptor B1)
- ERBB2 (erb-b2 receptor tyrosine kinase 2)
- EWSR1 (EWS RNA binding protein 1)
- FGFR2 (fibroblast growth factor receptor 2)
- HES1 (hes family bHLH transcription factor 1)
- KIT (KIT proto-oncogene, receptor tyrosine kinase)
- KITLG (KIT ligand)
- KL (klotho)
- KRT19 (keratin 19)
- MTOR (mechanistic target of rapamycin kinase)
- NES (nestin)
- NKX2-1 (NK2 homeobox 1)
- NNAT (neuronatin)
- NTRK2 (neurotrophic receptor tyrosine kinase 2)
- PAX5 (paired box 5)
- RPE65 (retinoid isomerohydrolase RPE65)
- SLC6A2 (solute carrier family 6 member 2)
- TP53 (tumor protein p53)
- TP63 (tumor protein p63)
- TTF1 (transcription termination factor 1)
- UBE2C (ubiquitin conjugating enzyme E2 C)
- UVRAG (UV radiation resistance associated)
- VIL1 (villin 1)
- YAP1 (Yes1 associated transcriptional regulator)

Gene set: Large cell neuroendocrine carcinoma
